oxoglutarate:malate antiporter activity
Bos taurus, Gene Ontology annotations

Enables the transfer of a solute or solutes from one side of a membrane to the other according to the reaction: oxoglutarate(out) + malate(in) = oxoglutarate(in) + malate(out).

Identifier: GO:0015367
Synonyms: 2-oxoglutarate/malate carrier protein
Parent terms: is a alpha-ketoglutarate transmembrane transporter activity; is a malate transmembrane transporter activity; is a antiporter activity
Aspect: molecular function
Evidence codes: IEA electronic annotation

Genes annotated directly (1):
- SLC25A11 (solute carrier family 25 member 11): enables, IEA
